Organism: Homo sapiens
Source: Harmonizome dataset Pathway Commons Protein-Protein Interactions
Set type: interacting protein
Association: protein-protein associations from low-throughput or high-throughput protein-protein interaction data
Measurement: association by data aggregation

Genes (3):
- MEOX2 (mesenchyme homeobox 2)
- MEOX1 (mesenchyme homeobox 1)
- HNF4A (hepatocyte nuclear factor 4 alpha)

Set: PAX1
paired box 1. This gene is a member of the paired box (PAX) family of transcription factors. Members of the PAX family typically contain a paired box domain and a paired-type homeodomain. These genes play critical roles during fetal development. This gene plays a role in pattern formation during embryogenesis and may be essential for development of the vertebral column. This gene is silenced by methylation in ovarian and cervical cancers and may be a tumor suppressor gene. Mutations in this gene are also associated with vertebral malformations. [provided by RefSeq, Mar 2012] (NCBI Entrez Gene Database, 5075)
Link: http://www.ncbi.nlm.nih.gov/gene/5075
